positive regulation of protein refolding
Homo sapiens, Gene Ontology annotations

Any process that activates or increases the frequency, rate or extent of protein refolding.

Identifier: GO:1904592
Synonyms: up regulation of protein refolding; up-regulation of protein refolding; upregulation of protein refolding
Parent terms: is a regulation of protein refolding; is a positive regulation of protein folding
Regulates: positively regulates protein refolding
Aspect: biological process
Evidence codes: IDA direct assay

Genes annotated directly (1):
- NAA10 (N-alpha-acetyltransferase 10, NatA catalytic subunit): involved in, IDA PMID:27708256
